Organism: Schizosaccharomyces pombe
Source: Gene Ontology annotations
Aspect: cellular component
Evidence codes: IBA biological aspect of ancestor; IDA direct assay; IEA electronic annotation; IGI genetic interaction; IPI physical interaction; ISS sequence or structural similarity

Genes annotated directly (14):
- ker1: part of, IDA PMID:15647272; IDA PMID:33536435; IPI PMID:33536435
- nuc1: part of, IDA PMID:33536435; IPI PMID:33536435; IBA; IEA
- rpa12: part of, IGI with SGD:S000003824 PMID:11254133; IDA PMID:33536435; IPI PMID:33536435; IBA
- rpa2: part of, IDA PMID:33536435; IPI PMID:33536435; IBA
- rpa34: part of, ISS
- rpa43: part of, IDA PMID:33536435; IPI PMID:33536435; IBA; IEA
- rpa49: part of, IDA PMID:12893961; IBA
- rpb10: part of, IDA PMID:33536435; IPI PMID:33536435; IGI with SGD:S000005736 PMID:9157844; IBA; 1 more
- rpb5: part of, IGI with SGD:S000000358 PMID:10653691; IDA PMID:33536435; IPI PMID:33536435; IBA; 1 more
- rpb6: part of, IDA PMID:33536435; IPI PMID:33536435; IGI with SGD:S000006391 PMID:8088549; IBA; 1 more
- rpb8: part of, IDA PMID:10335407; IDA PMID:33536435; IPI PMID:33536435; IBA
- rpc10: part of, IDA PMID:33536435; IPI PMID:33536435; IGI with SGD:S000001185 PMID:9290054; IBA
- rpc19: part of, IGI with SGD:S000005057 PMID:10079952; IDA PMID:10102372; IDA PMID:33536435; IPI PMID:33536435; 1 more
- rpc40: part of, IGI with SGD:S000006314 PMID:10628857; IDA PMID:33536435; IPI PMID:33536435; IBA; 1 more

GO term: RNA polymerase I complex
RNA polymerase I, one of three nuclear DNA-directed RNA polymerases found in all eukaryotes, is a multisubunit complex; typically it produces rRNAs. Two large subunits comprise the most conserved portion including the catalytic site and share similarity with other eukaryotic and bacterial multisubunit RNA polymerases. The remainder of the complex is composed of smaller subunits (generally ten or more), some of which are also found in RNA polymerase III and others of which are also found in RNA polymerases II and III. Although the core is competent to mediate ribonucleic acid synthesis, it requires additional factors to select the appropriate template.
Identifier: GO:0005736
Synonyms: DNA-directed RNA polymerase I complex
Parent terms: is a DNA-directed RNA polymerase complex; is a nuclear protein-containing complex; part of nucleolus
